# post-transcriptional tethering of RNA polymerase II gene DNA at nuclear periphery

Organism: Homo sapiens
Source: Gene Ontology annotations
Aspect: biological process
Evidence codes: IBA biological aspect of ancestor

The chromosome organization process in which the DNA sequence containing a gene transcribed by RNA polymerase II is maintained in a specific location at the nuclear periphery even after transcription has been repressed.

Genes annotated directly: involved in, IBA (4):
NUP107, NUP160, NUP98, PCID2

Identifier: GO:0000973
Synonyms: posttranscriptional tethering of RNA polymerase II gene DNA at nuclear periphery
Parent terms: is a transcription-dependent tethering of RNA polymerase II gene DNA at nuclear periphery
